Disease: congenital merosin-deficient muscular dystrophy 1A
Species: Homo sapiens
Database: Rat Genome Database disease ontology annotations
Description: A congenital muscular dystrophy characterized by autosomal recessive inheritance of muscle weakness that is apparent at birth or in the first 6 months of life and frequent development of periventricular white matter abnormalities that has material basis in homozygous or compound heterozygous mutation in the LAMA2 gene on chromosome 6q22.
Identifier: DOID:0110636
Synonyms: CMD1A; congenital muscular dystrophy due to laminin alpha2 deficiency; LAMININ ALPHA 2-RELATED DYSTROPHY; MDC1A; merosin-deficient congenital muscular dystrophy; merosin-negative congenital muscular dystrophy
Parent terms: is a congenital muscular dystrophy; is a autosomal recessive disease
Child terms with annotated genes: Congenital Muscular Dystrophy due to Partial LAMA2 Deficiency (1)
Evidence codes: EXP inferred from experiment; IAGP association of genotype and phenotype; ISO sequence orthology; ISS sequence or structural similarity

Genes annotated directly (7):
- ATM (ATM serine/threonine kinase): IAGP from ClinVar PMID:21665257
- BCHE (butyrylcholinesterase): ISO PMID:12383920
- LAMA1 (laminin subunit alpha 1): IAGP from ClinVar PMID:25741868
- LAMA2 (laminin subunit alpha 2): EXP from CTD; IAGP from ClinVar; IAGP from OMIM; 30 more | treatment, ISO PMID:28714989
- LOC123864065: IAGP from ClinVar PMID:28492532
- LOC126859784: IAGP from ClinVar PMID:28492532
- TP53 (tumor protein p53): IAGP from ClinVar PMID:124622
